# salmeterol xinafoate

Organism: Homo sapiens
Source: DSigDB
Evidence: ChEMBL activity

Targets (4):
- THPO (thrombopoietin): Potency 10000.0 nM
- EHMT2 (euchromatic histone lysine methyltransferase 2): Potency 35481.3 nM
- TP53 (tumor protein p53): Potency 12589.3 nM
- HSD17B10 (hydroxysteroid 17-beta dehydrogenase 10): Potency 25118.9 nM
